# guanidinobutyrase activity

Organism: Xenopus laevis
Source: Gene Ontology annotations
Aspect: molecular function
Evidence codes: IEA electronic annotation

Catalysis of the reaction: 4-guanidinobutanoate + H2O = 4-aminobutanoate + urea.

Genes annotated directly (2):
- agmat.S (agmatinase (putative) S homeolog): enables, IEA
- agmat.L (agmatinase (putative) L homeolog): enables, IEA

Identifier: GO:0047971
Parent terms: is a hydrolase activity, acting on carbon-nitrogen (but not peptide) bonds, in linear amidines
